# cell cycle phase transition

Organism: Mus musculus
Source: Gene Ontology annotations
Aspect: biological process
Evidence codes: IEA electronic annotation; ISO sequence orthology; ISS sequence or structural similarity

The cell cycle process by which a cell commits to entering the next cell cycle phase.

Genes annotated directly (6):
- Cdc7 (cell division cycle 7): involved in, ISO
- Ptprc (protein tyrosine phosphatase receptor type C): involved in, IEA; ISO
- Timeless (timeless circadian clock 1): involved in, IEA; ISO
- Tipin (timeless interacting protein): involved in, ISS; IEA; ISO
- Ube2l3 (ubiquitin-conjugating enzyme E2L 3): involved in, ISS
- Upf1 (UPF1 RNA helicase and ATPase): involved in, ISS; IEA; ISO

Further genes annotated to more specific terms (152):
Itgb1, Chek2, Cks2, Calm2, Taf10, Mastl, Camk2d, Nfix, Foxm1, Id4, Ppp6c, Ccng2, Lats2, Ccnd1, Cdk4, Ccne1, Tcf19, Kat14, Pim2, Myc, Camk2b, Ccne2, Nasp, Cks1brt, Ush1c,
Ccna1, Plk1, Usp37, Nek2, Cdk1, Ccdc57, Cdc25a, Usp29, Cacul1, Ube2a, Spast, Cables1, Ctdp1, Chek1, Camk2a, Rgcc, Phf8, Fbxl7, Cdc25b, Hinfp, E2f3, Apc, Eps8, Fbxo43, Ensa,
Hspa8, Myb, Ccni, Ccnjl, Skp2, Kdm8, Atr, Wnt10b, Tacc3, Rps6, Wee1, Akap8, Cdkn1b, Ccnd2, Calm3, Eif4e, Cdk10, Ccnb2, Eif4ebp1, Rps6kb1, Fbxw7, Rbx1, Spdya, Ccnf, Ppp2r2d,
Rpl24, Cdc27, Ppm1d, Anapc1, Calm1, Anp32b, Ccnj, Acvr1b, Taf2, Rcc1, Plk3, Ccny, Rbbp8, Tpd52l1, Chmp4b, Rhou, Usp22, Clasp1, Ccna2, Ccnd3, Pias1, Mis12, Npat, Ube2s, Chmp2a,
E2f5, Obox4, Cit, Abcg2, Bub1b, Cdc25c, Dbx2, Nes, Ppp3ca, Cdk14, Anapc2, Abcb1b, Nfatc1, Abcb1a, Etaa1, Aurkb, Fbxl15, Lats1, Usp38, Iqgap3, Ccnb1, Ube2c, Ndc80, Akap8l, Ccno,
Mnat1, Brsk1, Cks1b, Cdk2, Rb1, Smc5, Arpp19, Usp26, Brsk2, Gpr132, Ambra1, Clasp2, Birc5, Pole, Trim71, Plk2, Nfib, Nfia, Chmp7, Plcb1, Ccnb3, Cdc20, Cdk6, Camk2g, Gsk3b,
Ccng1, Map3k11

Identifier: GO:0044770
Synonyms: cell cycle transition
Parent terms: is a cell cycle process
Child terms with annotated genes: meiotic cell cycle phase transition (4); mitotic cell cycle phase transition (144); metaphase/anaphase transition of cell cycle (8); cell cycle G2/M phase transition (55); cell cycle G1/S phase transition (80)
